transcription initiation at mitochondrial promoter
Caenorhabditis elegans, Gene Ontology annotations

A transcription initiation process that takes place at a promoter on the mitochondrial chromosome.

Identifier: GO:0006391
Synonyms: transcription initiation from mitochondrial promoter
Parent terms: is a mitochondrial RNA metabolic process; is a DNA-templated transcription initiation; part of mitochondrial transcription
Aspect: biological process
Evidence codes: IBA biological aspect of ancestor

Genes annotated directly (1):
- tfbm-1 (Dimethyladenosine transferase 1, mitochondrial): involved in, IBA
